DNDI1318925
Homo sapiens, DGIdb

Targets (6):
- AGTR1 (angiotensin II receptor type 1): DTC
- APOBEC3G (apolipoprotein B mRNA editing enzyme catalytic subunit 3G): DTC
- GLP1R (glucagon like peptide 1 receptor): DTC
- MAPT (microtubule associated protein tau): DTC
- OPRK1 (opioid receptor kappa 1): DTC
- RECQL (RecQ like helicase): DTC
